# Acute Motor Axonal Neuropathy

Organism: Homo sapiens
Source: DisGeNET, all sources
Class: Disease or Syndrome

Score below 0.1, mostly text-mined (14):
- TNF (tumor necrosis factor)
- CST3 (cystatin C)
- HP (haptoglobin)
- HSPA4 (heat shock protein family A (Hsp70) member 4)
- TLR4 (toll like receptor 4)
- TNFRSF1A (TNF receptor superfamily member 1A)
- TNFRSF1B (TNF receptor superfamily member 1B)
- NOD1 (nucleotide binding oligomerization domain containing 1)
- CXCL13 (C-X-C motif chemokine ligand 13)
- IGLV1-50 (immunoglobulin lambda variable 1-50 (non-functional))
- IL17D (interleukin 17D)
- MYDGF (myeloid derived growth factor)
- NOD2 (nucleotide binding oligomerization domain containing 2)
- IL27 (interleukin 27)

UMLS: C3890941
